# methylosome

Organism: Homo sapiens
Source: Gene Ontology annotations
Aspect: cellular component
Evidence codes: IBA biological aspect of ancestor; IDA direct assay; IEA electronic annotation; IPI physical interaction

A large (20 S) protein complex that possesses protein arginine methyltransferase activity and modifies specific arginines to dimethylarginines in the arginine- and glycine-rich domains of several spliceosomal Sm proteins, thereby targeting these proteins to the survival of motor neurons (SMN) complex for assembly into small nuclear ribonucleoprotein (snRNP) core particles. Proteins found in the methylosome include the methyltransferase JBP1 (PRMT5), pICln (CLNS1A), MEP50 (WDR77), and unmethylated forms of SM proteins that have RG domains.

Genes annotated directly (14):
- CLNS1A (chloride nucleotide-sensitive channel 1A): part of, IDA PMID:11756452; IDA PMID:18984161; IEA
- COPRS (coordinator of PRMT5 and differentiation stimulator): part of, IPI PMID:33624332
- ERH (ERH mRNA splicing and mitosis factor): part of, IDA PMID:25284789
- PRMT1 (protein arginine methyltransferase 1): part of, IDA PMID:25284789
- PRMT5 (protein arginine methyltransferase 5): part of, IDA PMID:11756452; IDA PMID:18984161; IDA PMID:25284789; IPI PMID:33624332; 1 more
- RIOK1 (RIO kinase 1): part of, IPI PMID:34358446
- SNRPB (small nuclear ribonucleoprotein polypeptides B and B1): part of, IDA PMID:18984161
- SNRPD1 (small nuclear ribonucleoprotein D1 polypeptide): part of, IDA PMID:18984161
- SNRPD2 (small nuclear ribonucleoprotein D2 polypeptide): part of, IDA PMID:18984161
- SNRPD3 (small nuclear ribonucleoprotein D3 polypeptide): part of, IDA PMID:18984161
- SNRPE (small nuclear ribonucleoprotein polypeptide E): part of, IDA PMID:18984161
- SNRPF (small nuclear ribonucleoprotein polypeptide F): part of, IDA PMID:18984161
- SNRPG (small nuclear ribonucleoprotein polypeptide G): part of, IDA PMID:18984161
- WDR77 (WD repeat domain 77): part of, IDA PMID:11756452; IDA PMID:18984161; IDA PMID:25284789; IPI PMID:33624332; 2 more

Identifier: GO:0034709
Synonyms: 20S methylosome; 20S methyltransferase complex
Parent terms: is a methyltransferase complex; part of cytoplasm
